# alb

Organism: Homo sapiens
Source: Harmonizome dataset GeneRIF Biological Term Annotations
Set type: biological term
Association: gene-biological term associations from literature-supported statements describing functions of genes
Measurement: association by literature curation

albumin. Albumin is a soluble, monomeric protein which comprises about one-half of the blood serum protein. Albumin functions primarily as a carrier protein for steroids, fatty acids, and thyroid hormones and plays a role in stabilizing extracellular fluid volume. Albumin is a globular unglycosylated serum protein of molecular weight 65,000. Albumin is synthesized in the liver as preproalbumin which has an N-terminal peptide that is removed before the nascent protein is released from the rough endoplasmic reticulum. The product, proalbumin, is in turn cleaved in the Golgi vesicles to produce the secreted albumin. [provided by RefSeq, Jul 2008] (NCBI Entrez Gene Database, 213)

Genes (2):
ALB, GC
